Organism: Arabidopsis thaliana
Source: Gene Ontology annotations
Aspect: biological process
Evidence codes: IBA biological aspect of ancestor

Genes annotated directly (1):
- CYP703A2 (cytochrome P450, family 703, subfamily A, polypeptide 2): involved in, IBA

GO term: lipid hydroxylation
The covalent attachment of a hydroxyl group to one or more fatty acids in a lipid.
Identifier: GO:0002933
Parent terms: is a lipid modification
